GO term: 15-hydroxyicosatetraenoate dehydrogenase activity
Species: Danio rerio
Database: Gene Ontology annotations
Description: Catalysis of the reaction: NAD(P)+ + (15S)-15-hydroxy-5,8,11-cis-13-trans-icosatetraenoate = NAD(P)H + H+ + 15-oxo-5,8,11-cis-13-trans-icosatetraenoate.
Identifier: GO:0047034
Parent terms: is a oxidoreductase activity, acting on the CH-OH group of donors, NAD or NADP as acceptor
Aspect: molecular function
Evidence codes: IEA electronic annotation

Genes annotated directly (2):
- hpgd (15-hydroxyprostaglandin dehydrogenase): enables, IEA
- zgc:56585 (zgc:56585): enables, IEA
